# ZNF285 (zinc finger protein 285)

Organism: Homo sapiens
Source: ChEA3 tissue library, cervix
Content: genes co-expressed with the factor in samples of this tissue

Co-expressed genes (300):
AC004386.4, CNDP1, RAB12, AC074141.3, ZNF578, GBP1P1, FAM76A, AC006509.7, CCNDBP1, C9orf78, RP5-994D16.11, GPR35, BAG4, EMX2, HMGN1P14, ATP8A2, HP, HNF1B, PPM1N, GPLD1, SCUBE1, CNR2, GDPGP1, ZSWIM1, CACNA1A,
BROX, RP11-628J14.1, BTBD7P1, ELAVL3, FAM110D, LMO3, RP1-34L19.1, RP11-154D6.2, RAB2B, NOVA1, COMP, PSG2, TRIM72, SYCP3, SLC25A48, LYPD4, AMER3, IL1RAPL1, SLC4A1, PPIAL4G, GNPTAB, MIR9-1HG, ABC7-42418200C9.1, PCNX2, RIPPLY3,
CCNC, SPATA4, SRGAP2B, AC083899.1, RP11-345J4.3, LRRC37A, ZNF66, SHOX, RHOXF2B, RHD, CDKL1, MIXL1, DPP6, EFR3B, KLLN, SLC15A1, PARD6B, ALG14, ZNF333, NIFKP4, KB-1980E6.2, RP11-93O17.2, CELF5, PPARA, SLITRK1,
SERAC1, PIGX, CD180, PCDHB1, UBTFL11, SLC26A4, DAW1, DCLRE1C, DPPA4, SYT14, RBFOX3, PDE11A, RPS3AP46, LRRC4C, AFMID, RNASEH2B, RSRC1, USF1, GCM1, SLC60A2P1, PPIL6, PCDHGB6, SLC25A42, LRRC19, ZNF75A,
RP11-325O24.5, LLNLF-187D8.1, GPATCH2, OPRK1, TNFRSF13C, STAG2, HRG, AC008686.1, MYO3B, U2AF1L4, SULT1A1, CD3G, GRIA4, CELF4, C16orf54, MDGA2, RP11-503N18.5, FCGR2A, RP11-451G4.2, ZNF483, FAM178B, MED15P9, ZNF610, RPS2P45, CCDC170,
ADRB1, PAX5, DOK2, ENPP1, TBR1, FAM124A, LIN52, MS4A10, AARS1P1, ABC12-47043100G14.2, ABC9-43961700F1.1, ABCB10P1, ABHD17AP8, AC002127.2, AC004386.3, AC004866.1, AC005042.1, AC005176.3, AC005357.1, AC005626.3, AC006070.12, AC006133.3, AC006133.7, AC006328.1, AC006335.10,
AC006335.6, AC006366.3, AC006390.4, AC006445.1, AC006499.9, AC006987.5, AC006989.2, AC007115.3, AC007274.2, AC007274.5, AC007322.1, AC007322.3, AC007322.5, AC007322.7, AC007742.3, AC007967.3, AC007967.4, AC008173.1, AC008622.1, AC008641.1, AC008746.10, AC008984.5, AC009121.1, AC009161.1, AC009237.13,
LINC03052, AC009237.4, AC009237.5, AC009237.6, AC009491.1, AC009491.2, AC009494.3, AC009892.2, AC009892.5, AC009892.9, AC009947.2, AC009965.1, AC010086.5, AC010141.1, AC010141.4, AC010141.6, AC010141.8, AC010153.3, AC010518.2, AC010518.3, AC010655.1, AC010731.6, AC011233.2, AC011380.1, AC011998.2,
AC012005.2, AC012075.1, AC012363.1, AC013269.5, AC013442.1, AC016694.2, AC016734.1, AC016907.2, AC016991.1, AC017019.1, AC018880.2, AC018892.8, AC018902.1, AC019185.3, AC022210.1, AC023128.2, AC023274.4, AC023274.6, AC024361.1, AC026449.1, AC037482.2, AC053503.2, AC055866.1, AC062016.1, AC063956.1,
AC063956.2, AC068135.1, AC068287.1, AC069499.1, AC073130.2, AC078899.4, AC079767.3, AC083939.1, AC084121.14, AC087499.8, AC087651.1, AC087651.2, AC091069.1, AC091304.1, AC092421.1, AC092601.1, AC092628.3, AC097463.2, AC098784.1, AC103563.2, AC103563.6, AC104389.1, AC104389.2, AC104581.1, AC105009.1,
AC106883.1, AC114755.2, AC126407.1, AC127391.3, AC133104.2, AC136896.2, AC151960.1, ACTR3BP1, ACTR3BP6, AE000659.41, AE000660.21, AF196972.10, AF228730.13, AF254982.2, AGGF1P5, AGGF1P6, AGKP1, AL049872.1, AL135842.1, AL138751.1, AL158839.1, AL162426.1, AL356135.1, AL645922.1, ALDH7A1P3,
ALDH7A1P4, AMELY, AP000244.11, AP000350.8, AP000435.3, AP000457.2, AP000567.27, AP001506.1, AP001888.1, APOBEC3AP1, ARAFP1, ARAFP3, ARL2BPP8, ARSDP1, ARSFP1, ATG4AP1, ATP5F1AP8, ATP5F1EP1, ATP5MGP5, ATP6V0E1P4, AZU1P1, BNIP3P18, BNIP3P2, BNIP3P23, BNIP3P31
